# Fibroblast, Undefined, Non-small Cell Lung Cancer

Organism: Homo sapiens
Source: CellMarker 2.0
Tissue: Undefined
Condition: Non-small Cell Lung Cancer

Marker genes (1):
- COL1A1 (collagen type I alpha 1 chain): experiment (PMID 31935371)

Cell Ontology: CL:0000057
Papers: An Integrated Gene Expression Landscape Profiling Approach to Identify Lung Tumor Endothelial Cell Heterogeneity and Angiogenic Candidates. Cancer cell 2020 (PMID 31935371)
